Organism: Danio rerio
Source: Gene Ontology annotations
Aspect: molecular function
Evidence codes: IEA electronic annotation; ISS sequence or structural similarity

Genes annotated directly (1):
- sirt2 (sirtuin 2 (silent mating type information regulation 2, homolog) 2 (S. cerevisiae)): enables, IEA; ISS

Genes annotated directly: enables, IEA (4):
- sirt1 (sirtuin 1)
- sirt5 (sirtuin 5)
- sirt7 (sirtuin 7)
- im:6906574 (im:6906574)

Further genes annotated to more specific terms (2):
sirt3 si:dkey-103i16.6

GO term: NAD-dependent protein lysine deacetylase activity
Catalysis of the reaction: N(6)-acetyl-L-lysyl-[protein] + NAD+ + H2O = L-lysyl-[protein] + 2''-O-acetyl-ADP-D-ribose + nicotinamide. This reaction transfers an acetyl group from a protein to NAD, producing nicotinamide.
Identifier: GO:0034979
Synonyms: NAD(+)-dependent protein deacetylase
Parent terms: is a NAD-dependent protein lysine deacylase activity
Child terms with annotated genes: histone deacetylase activity, NAD-dependent (5)
